# ZNF329 (zinc finger protein 329)

Organism: Homo sapiens
Source: ChEA3 tissue library, all tissues
Content: genes co-expressed with the factor in samples of this tissue

Co-expressed genes (300):
ZNF229, AC002310.10, TSLIG3C, ZBTB8A, HCAR1, ZNF793, TCF23, ZNF506, ZBTB8B, PCDHB13, AP4S1, FGD4, RP11-15G8.1, MORN3, KCNG4, ATP1A4, RP11-307A17.2, HAP1, RP11-551L14.4, XPNPEP3, PDE6A, TRIM73, USHBP1, ZNF382, KCNK16,
CFAP97D1, ZNF519, OLA1P3, ZNF556, ZNF483, CA5A, TSPAN10, DUSP28, ZNF542P, RPS6KA5, OPRD1, ZNF835, ZNF8, C2orf81, CATSPERG, ZNF99, ZNF43, RP5-1000K24.2, ZNF891, TMEM213, ZNF674, CRX, YWHAQP5, MPV17L, FAM221A,
RP11-809N15.3, SLC35E3, RP1-34L19.1, ZNF713, ZNF461, RP11-1016B18.1, CTD-2521M24.4, ZNF554, ZNF814, ACBD7, OLA1P2, NEK5, TMEM192, GJC1, RNFT2, RP11-586D19.1, MCF2L2, CTD-2206N4.4, SAG, DISP2, CDKL5, ASPA, PRPF39, RP11-455G16.1, HERC2P5,
P2RX5-TAX1BP3, ZNF716, FBXO36, PDCD6IPP2, ZNF714, ZNF850, FOXL2NB, RP11-2I17.1, SOX11, PKD1L2, CTC-281F24.3, BCAS4, ZNF527, ZNF445, NIM1K, HINFP, AP006285.1, AP006285.2, LRRC36, HERC2P8, FBXO48, ZNF70, KCNK3, IDO2, ZNF726,
ADAMTSL3, WDPCP, TMEM266, CHRNA7, SLC9A4, RP11-286N22.8, GTF2IRD2, OPA3, ZNF587, SLC60A2, PCDHGA8, AGO3, FTO, CCDC122, WDR17, PRSS27, CTD-2542C24.2, ZNF283, HOGA1, FAM228B, CNR2, C4orf36, ZNF431, DAPK2, TMEM178B,
C2orf92, AS3MT, ZNF26, C1orf167, PLIN5, STMND1, C15orf40, DDX50P1, PEX26, TMEM105, CHST12, RP11-762H8.2, CATSPERB, FUT1, WTIP, ZNF774, RP11-111M22.2, PAAF1, NUGGC, OR7D2, CEP128, RP11-386I23.1, SHISA9, FAM227A, LYPD5,
PACRGL, STRC, NCMAP, SFXN2, DRAXIN, CYB5R5, AC110926.4, SPATA6L, RP11-382D8.5, NOS1, RPP14, LINC02210, ZNF396, CRPPA, ZNF785, KCNA7, PNMA2, PCDHA4, RP11-294O2.1, TERB1, HELB, SLC26A8, FAAP24, LHFPL5, TLCD2,
ZNF470, TFAP4, ORC6, CFAP92, IRGQ, MANSC1, ZNF791, XKR5, SLC25A16, ZNF66, PABPC1P11, INTU, ZNF665, ZBTB25, MAP1B, CCNB3P1, AC016712.1, AC156455.2, AL354828.2, ASB18, CEP112, TRUB2, ZNF347, ZNF169, MKRN9P,
TBC1D8B, C5AR2, SLC25A34, ZNF626, RPAIN, AL365202.1, NPFFR1, ZNF286B, HDIP1, ZNF555, GATD1, RDH13, RP4-669P10.19, CSPG4P12, AC111200.2, ZNF383, HRH4, DHODH, AP003068.18, ZNF234, PDZD7, GSTO2, CRYBB2P1, KLHL33, ADRA1A,
F2RL3, RGPD5, GEMIN6, SPINK9, SPRYD4, CHRM5, GPR155, ACTG1P9, CTD-2245F17.3, IPO5P1, MAGI2, SUZ12P1, RILPL1, EPB41L4A, RP11-570L14.1, TRMT10B, MRLN, SRARP, ZNF471, RP11-475I24.1, LDHBP1, GALR1, MGC2752, RPAP2, GTF2IP7,
CLN5, SMIM31, ASB3, PLA2G4C, ZNF264, RP11-229P13.2, TCEANC2, USP8, GSDMA, PAPLN, CLASP2, MTFMT, METTL6, CYP27C1, SH2D3A, SACK1F, C9orf85, FBXL20, FRK, TMEM212, CMB9-22P13.1, GABPB2, ZNF486, SLC36A2, RP11-169L17.3,
RP11-646I6.3, RPL21P135, ZNF543, GVQW1, TRIM72, RP11-515E23.1, ANKS1B, CPLX4, ZNF320, CCDC169, AC073065.3, L2HGDH, RP3-499B10.3, SLC1A6, PARGP1, POLN, CYSLTR1, AACS, RP11-480I12.9, TBX6, POMT2, UBXN2A, GRK4, ZNF284, SMAD2
